Muscular dystrophy duchenne
Homo sapiens, miEAA, MNDR precursor

microRNAs (40):
hsa-mir-143, hsa-mir-29b-1, hsa-mir-495, hsa-mir-1180, hsa-mir-206, hsa-mir-223, hsa-mir-222, hsa-mir-21, hsa-mir-335, hsa-mir-619, hsa-mir-199a-2, hsa-mir-627, hsa-mir-641, hsa-mir-1-1, hsa-mir-494, hsa-mir-654, hsa-mir-34c, hsa-mir-133b, hsa-mir-662, hsa-mir-582, hsa-mir-1287, hsa-mir-1-2, hsa-mir-769, hsa-mir-511, hsa-mir-29a,
hsa-mir-545, hsa-mir-635, hsa-mir-29c, hsa-mir-331, hsa-mir-133a-2, hsa-mir-935, hsa-mir-31, hsa-mir-208a, hsa-mir-29b-2, hsa-mir-611, hsa-mir-133a-1, hsa-mir-199a-1, hsa-mir-589, hsa-mir-600, hsa-mir-1247
